VAT1 (Homo sapiens): relations recorded in MSigDB transcription factor motif sets

VAT1 has its expression controlled by EBF2; JUN; LEF1; MAZ; NFE2; NRF1; REPIN1; TCF3; TFAP4; ZEB1.